mitotic spindle midzone assembly
Saccharomyces cerevisiae S288C, Gene Ontology annotations

The cell cycle process in which the aggregation, arrangement and bonding together of a set of components forms the spindle midzone.

Identifier: GO:0051256
Synonyms: mitotic spindle midzone biogenesis; mitotic spindle midzone biosynthesis; mitotic spindle midzone formation; spindle midzone assembly involved in mitosis; spindle midzone biogenesis involved in mitosis; spindle midzone formation involved in mitosis
Parent terms: is a spindle midzone assembly; is a mitotic cell cycle process; part of mitotic spindle elongation; part of mitotic spindle assembly
Aspect: biological process
Evidence codes: IBA biological aspect of ancestor; IDA direct assay; IMP mutant phenotype

Genes annotated directly (3):
- ASE1 (Ase1p): involved in, IBA
- CIK1 (Cik1p): involved in, IMP PMID:25313961
- KAR3 (Kar3p): involved in, IDA PMID:25313961
